Organism: Homo sapiens
Source: miEAA, miRPathDB KEGG mature

microRNAs (160):
hsa-let-7a-3p, hsa-let-7a-5p, hsa-let-7b-3p, hsa-let-7b-5p, hsa-let-7f-2-3p, hsa-let-7f-5p, hsa-let-7g-5p, hsa-miR-1-3p, hsa-miR-1-5p, hsa-miR-100-5p, hsa-miR-106a-5p, hsa-miR-106b-5p, hsa-miR-10b-3p, hsa-miR-1233-5p, hsa-miR-125a-5p, hsa-miR-125b-5p, hsa-miR-1266-3p, hsa-miR-1322, hsa-miR-141-3p, hsa-miR-144-5p, hsa-miR-145-3p, hsa-miR-145-5p, hsa-miR-146a-5p, hsa-miR-148a-3p, hsa-miR-149-5p,
hsa-miR-152-3p, hsa-miR-1537-5p, hsa-miR-155-5p, hsa-miR-15a-5p, hsa-miR-15b-5p, hsa-miR-16-1-3p, hsa-miR-16-5p, hsa-miR-17-5p, hsa-miR-182-5p, hsa-miR-185-5p, hsa-miR-18a-5p, hsa-miR-1911-5p, hsa-miR-192-5p, hsa-miR-193a-3p, hsa-miR-193b-3p, hsa-miR-195-5p, hsa-miR-196a-5p, hsa-miR-198, hsa-miR-199a-5p, hsa-miR-200a-3p, hsa-miR-200b-3p, hsa-miR-200c-3p, hsa-miR-200c-5p, hsa-miR-203a-3p, hsa-miR-203a-5p,
hsa-miR-205-5p, hsa-miR-206, hsa-miR-20a-5p, hsa-miR-21-5p, hsa-miR-212-3p, hsa-miR-215-5p, hsa-miR-22-3p, hsa-miR-221-3p, hsa-miR-222-3p, hsa-miR-223-3p, hsa-miR-23b-3p, hsa-miR-24-3p, hsa-miR-26a-5p, hsa-miR-27a-3p, hsa-miR-29a-3p, hsa-miR-29b-3p, hsa-miR-302a-5p, hsa-miR-30a-3p, hsa-miR-30a-5p, hsa-miR-30d-3p, hsa-miR-30e-3p, hsa-miR-3148, hsa-miR-3173-3p, hsa-miR-323a-3p, hsa-miR-340-5p,
hsa-miR-34a-3p, hsa-miR-34a-5p, hsa-miR-34b-3p, hsa-miR-34b-5p, hsa-miR-34c-5p, hsa-miR-3616-3p, hsa-miR-3661, hsa-miR-3663-3p, hsa-miR-374c-3p, hsa-miR-376c-3p, hsa-miR-378a-3p, hsa-miR-409-5p, hsa-miR-423-5p, hsa-miR-424-5p, hsa-miR-425-5p, hsa-miR-4310, hsa-miR-4433b-3p, hsa-miR-449a, hsa-miR-449b-5p, hsa-miR-450b-3p, hsa-miR-4516, hsa-miR-451a, hsa-miR-4524a-5p, hsa-miR-4524b-5p, hsa-miR-4634,
hsa-miR-4649-5p, hsa-miR-4718, hsa-miR-4720-5p, hsa-miR-4746-3p, hsa-miR-4750-3p, hsa-miR-4799-3p, hsa-miR-494-3p, hsa-miR-497-5p, hsa-miR-4999-5p, hsa-miR-501-3p, hsa-miR-503-3p, hsa-miR-503-5p, hsa-miR-513b-3p, hsa-miR-515-3p, hsa-miR-5197-5p, hsa-miR-519e-3p, hsa-miR-524-5p, hsa-miR-5588-5p, hsa-miR-5701, hsa-miR-572, hsa-miR-574-3p, hsa-miR-590-5p, hsa-miR-601, hsa-miR-605-5p, hsa-miR-6074,
hsa-miR-615-3p, hsa-miR-619-3p, hsa-miR-622, hsa-miR-624-5p, hsa-miR-628-3p, hsa-miR-638, hsa-miR-646, hsa-miR-6505-5p, hsa-miR-6507-3p, hsa-miR-651-3p, hsa-miR-660-5p, hsa-miR-663a, hsa-miR-6728-5p, hsa-miR-6729-5p, hsa-miR-6744-5p, hsa-miR-675-5p, hsa-miR-6802-5p, hsa-miR-6838-5p, hsa-miR-6841-5p, hsa-miR-6882-5p, hsa-miR-6891-5p, hsa-miR-708-5p, hsa-miR-7157-5p, hsa-miR-765, hsa-miR-7849-3p,
hsa-miR-8078, hsa-miR-885-5p, hsa-miR-892b, hsa-miR-92a-1-5p, hsa-miR-92a-3p, hsa-miR-93-5p, hsa-miR-944, hsa-miR-95-3p, hsa-miR-98-3p, hsa-miR-98-5p

microRNA set: Cell cycle
